Organism: Xenopus laevis
Source: Alliance of Genome Resources disease annotations
Evidence codes: IEA electronic annotation

Associated genes (1):
- c7.S (complement C7 S homeolog): implicated via orthology, IEA based on C7 (Hsa)

Disease: complement component 7 deficiency
A complement deficiency that is characterized by recurrent bacterial infections, has material basis in mutation in the C7 gene.
Identifier: DOID:0060300
Synonyms: C7D; C7 deficiency; C7-RELATED CONDITION; C7-RELATED DISORDERS
Parent terms: is a complement deficiency
